Organism: Homo sapiens
Source: Harmonizome dataset Pathway Commons Protein-Protein Interactions
Set type: interacting protein
Association: protein-protein associations from low-throughput or high-throughput protein-protein interaction data
Measurement: association by data aggregation

Genes (141):
- PSMC5 (proteasome 26S subunit, ATPase 5)
- AKT1 (AKT serine/threonine kinase 1)
- MRE11 (MRE11 double strand break repair nuclease)
- RIGI (RNA sensor RIG-I)
- TCEAL1 (transcription elongation factor A like 1)
- PSMA6 (proteasome 20S subunit alpha 6)
- POLR1A (RNA polymerase I subunit A)
- NLK (nemo like kinase)
- SMN2 (survival of motor neuron 2, centromeric)
- ZNF24 (zinc finger protein 24)
- AMOT (angiomotin)
- LSM4 (LSM4 homolog, U6 small nuclear RNA and mRNA degradation associated)
- KPNA1 (karyopherin subunit alpha 1)
- USP11 (ubiquitin specific peptidase 11)
- NAA38 (N-alpha-acetyltransferase 38, NatC auxiliary subunit)
- EIF4B (eukaryotic translation initiation factor 4B)
- USP19 (ubiquitin specific peptidase 19)
- ASS1 (argininosuccinate synthase 1)
- DSG1 (desmoglein 1)
- TNFRSF1A (TNF receptor superfamily member 1A)
- PTEN (phosphatase and tensin homolog)
- MAP3K7 (mitogen-activated protein kinase kinase kinase 7)
- LSM7 (LSM7 homolog, U6 small nuclear RNA and mRNA degradation associated)
- RIPK1 (receptor interacting serine/threonine kinase 1)
- LSM6 (LSM6 homolog, U6 small nuclear RNA and mRNA degradation associated)
- PLA2G2A (phospholipase A2 group IIA)
- PPIA (peptidylprolyl isomerase A)
- SFN (stratifin)
- ANXA7 (annexin A7)
- PHLPP1 (PH domain and leucine rich repeat protein phosphatase 1)
- PKP1 (plakophilin 1)
- RBL1 (RB transcriptional corepressor like 1)
- ATP1B1 (ATPase Na+/K+ transporting subunit beta 1)
- PSMD11 (proteasome 26S subunit, non-ATPase 11)
- PRPF3 (pre-mRNA processing factor 3)
- RBL2 (RB transcriptional corepressor like 2)
- KIAA0930 (KIAA0930)
- SPRYD3 (SPRY domain containing 3)
- PRPF31 (pre-mRNA processing factor 31)
- CDKN1A (cyclin dependent kinase inhibitor 1A)
- PSAP (prosaposin)
- OTUD1 (OTU deubiquitinase 1)
- NPC2 (NPC intracellular cholesterol transporter 2)
- SART3 (spliceosome associated factor 3, U4/U6 recycling protein)
- TRIM55 (tripartite motif containing 55)
- SEC61A1 (SEC61 translocon subunit alpha 1)
- TCEAL2 (transcription elongation factor A like 2)
- CIAO2B (cytosolic iron-sulfur assembly component 2B)
- UBC (ubiquitin C)
- USP39 (ubiquitin specific peptidase 39)
- TP53 (tumor protein p53)
- HUWE1 (HECT, UBA and WWE domain containing E3 ubiquitin protein ligase 1)
- SIPA1L1 (signal induced proliferation associated 1 like 1)
- OSBPL10 (oxysterol binding protein like 10)
- RCC1 (regulator of chromosome condensation 1)
- KRT4 (keratin 4)
- SSX2IP (SSX family member 2 interacting protein)
- LAMA5 (laminin subunit alpha 5)
- TAGLN2 (transgelin 2)
- WDR48 (WD repeat domain 48)
- TRIP12 (thyroid hormone receptor interactor 12)
- EDC3 (enhancer of mRNA decapping 3)
- TRIM54 (tripartite motif containing 54)
- NUP153 (nucleoporin 153)
- LSM2 (LSM2 homolog, U6 small nuclear RNA and mRNA degradation associated)
- ALDH16A1 (aldehyde dehydrogenase 16 family member A1)
- ATAD3B (ATPase family AAA domain containing 3B)
- CALML5 (calmodulin like 5)
- LGALS7B (galectin 7B)
- RAD50 (RAD50 double strand break repair protein)
- JUP (junction plakoglobin)
- MYO6 (myosin VI)
- USP7 (ubiquitin specific peptidase 7)
- MEPCE (methylphosphate capping enzyme)
- PPIH (peptidylprolyl isomerase H)
- USP8 (ubiquitin specific peptidase 8)
- PKN2 (protein kinase N2)
- GIGYF2 (GRB10 interacting GYF protein 2)
- KCTD6 (potassium channel tetramerization domain containing 6)
- NOLC1 (nucleolar and coiled-body phosphoprotein 1)
- NET1 (neuroepithelial cell transforming 1)
- USP15 (ubiquitin specific peptidase 15)
- MYH9 (myosin heavy chain 9)
- GTSE1 (G2 and S-phase expressed 1)
- ADSL (adenylosuccinate lyase)
- LYZ (lysozyme)
- USP28 (ubiquitin specific peptidase 28)
- POLR1C (RNA polymerase I and III subunit C)
- TRIM63 (tripartite motif containing 63)
- MYC (MYC proto-oncogene, bHLH transcription factor)
- TCEAL4 (transcription elongation factor A like 4)
- USP21 (ubiquitin specific peptidase 21)
- PDK1 (pyruvate dehydrogenase kinase 1)
- PGM1 (phosphoglucomutase 1)
- TRIM21 (tripartite motif containing 21)
- DCP1A (decapping mRNA 1A)
- IVNS1ABP (influenza virus NS1A binding protein)
- KRT17 (keratin 17)
- IKBKB (inhibitor of nuclear factor kappa B kinase subunit beta)
- RB1 (RB transcriptional corepressor 1)
- XIAP (X-linked inhibitor of apoptosis)
- PGAM5 (PGAM family member 5, mitochondrial serine/threonine protein phosphatase)
- MAX (MYC associated transcriptional regulator X)
- KEAP1 (kelch like ECH associated protein 1)
- HSPB1 (heat shock protein family B (small) member 1)
- TK1 (thymidine kinase 1)
- TGFBR1 (transforming growth factor beta receptor 1)
- TRAF2 (TNF receptor associated factor 2)
- DCP1B (decapping mRNA 1B)
- PLOD1 (procollagen-lysine,2-oxoglutarate 5-dioxygenase 1)
- FLG (filaggrin)
- TCF4 (transcription factor 4)
- OSBPL9 (oxysterol binding protein like 9)
- DSC1 (desmocollin 1)
- POLR1B (RNA polymerase I subunit B)
- CUL4B (cullin 4B)
- RAE1 (ribonucleic acid export 1)
- BUB3 (BUB3 mitotic checkpoint protein)
- CDC27 (cell division cycle 27)
- BRAP (BRCA1 associated protein)
- E2F1 (E2F transcription factor 1)
- TUT1 (terminal uridylyl transferase 1, U6 snRNA-specific)
- ATP1B3 (ATPase Na+/K+ transporting subunit beta 3)
- FBXO45 (F-box protein 45)
- CALML3 (calmodulin like 3)
- EIF4E2 (eukaryotic translation initiation factor 4E family member 2)
- MPHOSPH9 (M-phase phosphoprotein 9)
- TAF1 (TATA-box binding protein associated factor 1)
- LGALS1 (galectin 1)
- ADORA2A (adenosine A2a receptor)
- POLR2E (RNA polymerase II, I and III subunit E)
- AKAP7 (A-kinase anchoring protein 7)
- CS (citrate synthase)
- USP32 (ubiquitin specific peptidase 32)
- MYCBP2 (MYC binding protein 2)
- YWHAH (tyrosine 3-monooxygenase/tryptophan 5-monooxygenase activation protein eta)
- USP1 (ubiquitin specific peptidase 1)
- TP53BP2 (tumor protein p53 binding protein 2)
- TRAF6 (TNF receptor associated factor 6)
- PRPF4 (pre-mRNA splicing tri-snRNP complex factor PRPF4)
- FARSA (phenylalanyl-tRNA synthetase subunit alpha)

Gene list: USP4
ubiquitin specific peptidase 4 (proto-oncogene). The protein encoded by this gene is a protease that deubiquitinates target proteins such as ADORA2A and TRIM21. The encoded protein shuttles between the nucleus and cytoplasm and is involved in maintaining operational fidelity in the endoplasmic reticulum. Three transcript variants encoding different isoforms have been found for this gene. [provided by RefSeq, Oct 2011] (NCBI Entrez Gene Database, 7375)
Link: http://www.ncbi.nlm.nih.gov/gene/7375
